Cell type: Brush cell (Tuft cell), Intestine, Invasive adenocarcinoma
Species: Mus musculus
Database: CellMarker 2.0
Cell Ontology: CL:0002204
Papers: Tumor-initiating stem cell shapes its microenvironment into an immunosuppressive barrier and pro-tumorigenic niche. Cell reports 2021 (PMID 34496236)
Tissue: Intestine
Condition: Invasive adenocarcinoma

Marker genes (1):
- Dclk1 (doublecortin-like kinase 1): experiment (PMID 34496236)
